GO term: RNA polymerase transcription factor SL1 complex
Species: Danio rerio
Database: Gene Ontology annotations
Description: A RNA polymerase I-specific transcription factor complex that contains the TATA-box-binding protein (TBP) and at least three TBP-associated factors including proteins known in mammals as TAFI110, TAFI63 and TAFI48.
Identifier: GO:0005668
Synonyms: selectivity factor SL1 complex; TIF-IB
Parent terms: is a RNA polymerase I transcription regulator complex
Aspect: cellular component
Evidence codes: IBA biological aspect of ancestor

Genes annotated directly (1):
- taf1b (TATA box binding protein (Tbp)-associated factor, RNA polymerase I, B): part of, IBA
